Organism: Homo sapiens
Source: Harmonizome dataset GeneRIF Biological Term Annotations
Set type: biological term
Association: gene-biological term associations from literature-supported statements describing functions of genes
Measurement: association by literature curation

Genes (52):
PRKCA, LBP, NR3C2, CCL2, ADRB2, CNR1, NPY, HTR1A, CHRNA5, DBH, CRP, TGFB2, SLC6A3, CAT, COL18A1, IL6, ADCYAP1R1, CALCA, SRD5A2, CMKLR1, TSC22D3, EGF, APOE, MTHFR, GAD1,
OPRM1, FGF2, FKBP5, PRKCZ, SLC1A1, ADCYAP1, NR3C1, MMP9, IL1B, TGFB1, BDNF, ADORA1, COMT, CD14, SLC6A4, HCRT, OPRL1, ANXA2, HTR1B, TIMP1, CYP19A1, RGS2, TGFB3, VEGFA, TNF,
DRD2, CXCL8

Gene list: posttraumatic
